choroid plexus (part 2 of 5)
Mus musculus, Alliance of Genome Resources curated wild-type expression

Identifier: EMAPA:32741
Parent terms: part of brain; part of brain ventricle and choroid plexus
Child terms with annotated genes: lateral ventricle choroid plexus (326); 3rd ventricle choroid plexus (15); 4th ventricle choroid plexus (333); choroid plexus epithelium (29); choroid plexus stroma (11)
Aspect: anatomical structure

Genes expressed here, continued:
- Gabrb1: (TS22, RNA in situ) PMID:14681479; (TS22, RNA in situ) PMID:17953485
- Meis1: (TS28, RNA in situ) PMID:16602821
- Mtpn: (TS22, RNA in situ) PMID:14681479
- Ralgapb (Ral GTPase activating protein, beta subunit (non-catalytic)): (TS28, RNA in situ) PMID:16602821
- mt-Co3: (TS22, RNA in situ) PMID:14681479
- Wiz (widely-interspaced zinc finger motifs): (TS28, RNA in situ) PMID:16602821
- Setdb1: (TS28, RNA in situ) PMID:16602821
- Sez6l: (TS28, RNA in situ) PMID:16602821
- Tbk1 (TANK-binding kinase 1): (TS22, RNA in situ) PMID:14681479
- Cd99l2: (TS28, RNA in situ) PMID:12706889
- Cldn3: (TS22, RNA in situ) PMID:34321999
- mt-Nd5: (TS28, RNA in situ) PMID:16602821
- Snw1: (TS22, RNA in situ) PMID:14681479
- Inka1: (TS23, knock-in reporter) PMID:20175189
- Pcbp3: (TS22, RNA in situ) PMID:14681479
- Dixdc1: (TS21, RNA in situ) PMID:15857680
- Lrrtm1 (leucine rich repeat transmembrane neuronal 1): (TS28, RNA in situ) PMID:16602821
- Rtn4rl1: (TS28, RNA in situ) PMID:14664809
- Csf1r: (TS28, RNA in situ) PMID:16602821
- Gpr37: (TS28, RNA in situ) PMID:16602821
- Map3k14: (TS22, RNA in situ) PMID:14681479
- Atp5f1b: (TS28, RNA in situ) PMID:16602821
- Rian: (TS28, RNA in situ) PMID:16602821
- Lrp12: (TS28, RNA in situ) PMID:16602821
- Pigs: (TS22, RNA in situ) PMID:14681479
- Gabpa (GA repeat binding protein, alpha): (TS22, RNA in situ) PMID:14681479
- Cldn5: (TS28, RNA in situ) PMID:16602821
- Arhgap11a: (TS22, RNA in situ) PMID:14681479
- Ephb6: (TS28, RNA in situ) PMID:16602821
- Rnf128: (TS22, RNA in situ) PMID:14681479
- Phactr4: (TS28, RNA in situ) PMID:16602821
- Eif4ebp1: (TS28, RNA in situ) PMID:16602821
- Nes: (TS28, RNA in situ) PMID:7720210; (TS28, RNA in situ) PMID:16602821; 1 more
- Hspb8: (TS26, RNA in situ) PMID:22213583; (TS22, RNA in situ) PMID:34321999; 1 more
- Zfyve19: (TS28, RNA in situ) PMID:16602821
- Ndufs2: (TS22, RNA in situ) PMID:14681479
- Foxj2: (TS22, RNA in situ) PMID:14681479; (TS28, RNA in situ) PMID:16602821
- Tmem108: (TS22, RNA in situ) PMID:34321999
- Tph1: (TS28, RNA in situ) PMID:16602821
- Slc16a10: (TS23, RNA in situ) PMID:21267068
- Fth1: (TS28, RNA in situ) PMID:16602821; (TS22, RNA in situ) PMID:14681479
- Epcam: (TS28, RNA in situ) PMID:16602821; (TS22, RNA in situ) PMID:14681479; 1 more
- Cspg5: (TS28, RNA in situ) PMID:16602821
- Igf1: (TS28, RNA in situ) PMID:16602821
- Asl (argininosuccinate lyase): (TS22, RNA in situ) PMID:14681479
- Dusp8: (TS28, RNA in situ) PMID:16602821
- Senp2: (TS28, RNA in situ) PMID:16602821
- Pigq: (TS22, RNA in situ) PMID:14681479
- Ccl7: (TS28, RNA in situ) PMID:16602821
- Tacr1: (TS22, RNA in situ) PMID:14681479
- Bbs4: (TS28, RNA in situ) PMID:16602821
- Stau2: (TS28, RNA in situ) PMID:16602821
- Pitpnm1 (phosphatidylinositol transfer protein, membrane-associated 1): (TS26, RNA in situ) PMID:12562526; (TS23, RNA in situ) PMID:12562526; 3 more
- Slx9: (TS22, RNA in situ) PMID:12466854
- Emp1: (TS22, RNA in situ) PMID:34321999
- Cenpf: (TS22, RNA in situ) PMID:14681479
- H2-Aa: (TS28, RNA in situ) PMID:16602821
- Adamts1: (TS26, RNA in situ) PMID:12049787; (TS22, RNA in situ) PMID:14681479; 1 more
- Smc4: (TS22, RNA in situ) PMID:14681479
- Apc: (TS28, RNA in situ) PMID:16602821
- Slc1a6 (solute carrier family 1 (high affinity aspartate/glutamate transporter), member 6): (TS28, RNA in situ) PMID:16602821
- Casp3: (TS28, RNA in situ) PMID:16602821
- Ptn (pleiotrophin): (TS22, immunohistochemistry) PMID:7867507; (TS28, RNA in situ) PMID:16602821
- Cyp7b1: (TS22, RNA in situ) PMID:14681479
- Adgre1: (TS22, immunohistochemistry) PMID:18680569
- Zfand5: (TS22, RNA in situ) PMID:14681479
- Mertk: (TS28, RNA in situ) PMID:16602821
- Homer1: (TS22, immunohistochemistry) PMID:32070057; (TS28, RNA in situ) PMID:16602821
- Frem3: (TS21, immunohistochemistry) PMID:17251066
- Msx1: (TS24, RNA in situ) PMID:1353971; (TS28, RNA in situ) PMID:16602821; 9 more
- Hagh: (TS22, RNA in situ) PMID:14681479
- Gpm6a: (TS26, immunohistochemistry) PMID:1286213; (TS20, immunohistochemistry) PMID:1286213; 3 more
- Babam2: (TS28, RNA in situ) PMID:16602821
- Snrpe: (TS28, RNA in situ) PMID:16602821
- Etfb: (TS22, RNA in situ) PMID:14681479
- Trpv6: (TS28, RNA in situ) PMID:16602821
- Col15a1: (TS26, immunohistochemistry) PMID:11827796
- Akt1: (TS28, RNA in situ) PMID:16602821
- Pcnx1: (TS22, RNA in situ) PMID:34321999
- Mrc2: (TS27, RNA in situ) PMID:8702911
- Dlg4: (TS28, RNA in situ) PMID:16602821
- Mapk10: (TS28, RNA in situ) PMID:16602821
- 2410002F23Rik: (TS28, RNA in situ) PMID:16602821
- Slc39a12: (TS22, RNA in situ) PMID:14681479; (TS23, RNA in situ) PMID:21267068
- Epha4: (TS22, RNA in situ) PMID:14681479; (TS28, RNA in situ) PMID:16602821
- Nek6: (TS22, RNA in situ) PMID:14681479
- F2rl2: (TS28, RNA in situ) PMID:16602821
- Ccdc88c: (TS26, knock-in reporter) PMID:28746879; (TS27, knock-in reporter) PMID:28746879
- Sat1: (TS22, RNA in situ) PMID:14681479
- Efnb3: (TS28, RNA in situ) PMID:16602821; (TS22, RNA in situ) PMID:17953485; 1 more
- Arhgef7 (Rho guanine nucleotide exchange factor): (TS28, RNA in situ) PMID:16602821
- Ttc21a: (TS23, RNA in situ) PMID:21267068
- Rab23: (TS28, RNA in situ) PMID:16602821
- Bcl2a1a: (TS23, RNA in situ) PMID:8952545
- Adgre5: (TS28, knock-in reporter)
- Cbr3: (TS22, RNA in situ) PMID:12466854
- Sorbs1: (TS28, RNA in situ) PMID:16602821
- Atp5pd: (TS22, RNA in situ) PMID:14681479
- Crygb: (TS28, RNA in situ) PMID:16602821
- Gas6: (TS23, RNA in situ) PMID:21267068; (TS22, RNA in situ) PMID:34321999
- Setd4: (TS22, RNA in situ) PMID:12466854
- Ccl12 (C-C motif chemokine ligand 12): (TS28, RNA in situ) PMID:16602821
- Stam2: (TS24, RNA in situ) PMID:22143071
- Lrrc32: (TS22, RNA in situ) PMID:8840187
- Aga: (TS22, RNA in situ) PMID:34321999; (TS22, RNA in situ) PMID:14681479
- Ptgs1 (prostaglandin-endoperoxide synthase 1): (TS22, RNA in situ) PMID:14681479
- Abcb8 (ATP-binding cassette, sub-family B member 8): (TS28, RNA in situ) PMID:16602821
- Myot: (TS21, RNA in situ) PMID:11335118
- Cfap126: (TS22, RNA in situ) PMID:34321999
- Noct: (TS28, RNA in situ) PMID:16602821
- Chdh: (TS22, RNA in situ) PMID:14681479
- Ddah2: (TS22, RNA in situ) PMID:14681479
- Exosc6: (TS28, RNA in situ) PMID:16602821
- Nkx2-1: (TS21, immunohistochemistry) PMID:22791192; (TS28, RNA in situ) PMID:16602821
- Zfp945: (TS28, RNA in situ) PMID:16602821
- Dab2: (TS22, immunohistochemistry) PMID:18680569; (TS28, immunohistochemistry) PMID:18680569; 1 more
- Csnk2a1: (TS28, RNA in situ) PMID:16602821
- Prkce: (TS21, immunohistochemistry) PMID:23639204
- Hdac3: (TS28, RNA in situ) PMID:16602821
- Chrnb4: (TS28, RNA in situ) PMID:16602821
- Mansc1: (TS22, RNA in situ) PMID:14681479
- Crh: (TS28, RNA in situ) PMID:16602821
- Foxk1: (TS28, RNA in situ) PMID:16602821
- Ca10: (TS28, immunohistochemistry) PMID:12531530; (TS22, RNA in situ) PMID:14681479
- Rps6ka3: (TS28, RNA in situ) PMID:16602821
- Pcyt2: (TS22, RNA in situ) PMID:14681479
- Hlf: (TS22, RNA in situ) PMID:14681479
- Atp1b1: (TS28, immunohistochemistry) PMID:28746879; (TS27, immunohistochemistry) PMID:28746879; 3 more
- Irx3: (TS28, RNA in situ) PMID:16602821
- Prkcq: (TS28, RNA in situ) PMID:11335134; (TS27, RNA in situ) PMID:11335134
- Pnck: (TS22, RNA in situ) PMID:14681479; (TS22, RNA in situ) PMID:17953485
- Prkcd: (TS28, RNA in situ) PMID:16602821
- Bmp5: (TS28, RNA in situ) PMID:16602821
- Bace2: (TS28, RNA in situ) PMID:11032903
- Cybrd1: (TS28, RNA in situ) PMID:16602821
- Tacc1: (TS20, immunohistochemistry) PMID:16496324
- Aplnr: (TS28, RNA in situ) PMID:16602821
- Mettl22: (TS28, RNA in situ) PMID:16602821
- Rgs8: (TS28, RNA in situ) PMID:16602821
- Foxn1: (TS28, RNA in situ) PMID:16602821
- Als2: (TS22, knock-in reporter) PMID:15686953; (TS28, RNA in situ) PMID:16602821; 1 more
- Cmklr1: (TS28, RNA in situ) PMID:16602821; (TS28, RNA in situ) PMID:9144535
- Galnt5 (polypeptide N-acetylgalactosaminyltransferase 5): (TS28, RNA in situ) PMID:16602821
- Gabra6: (TS28, RNA in situ) PMID:16602821
- Nars1: (TS22, RNA in situ) PMID:14681479
- Nudc: (TS22, RNA in situ) PMID:14681479
- Hbb-bs: (TS28, RNA in situ) PMID:16602821
- Ecrg4: (TS28, RNA in situ) PMID:21349154; (TS23, RNA in situ) PMID:21267068; 4 more
- Notch4: (TS28, RNA in situ) PMID:16602821
- Hck: (TS23, immunohistochemistry)
- Ebag9: (TS28, RNA in situ) PMID:16602821
- Cd164 (CD164 antigen): (TS22, RNA in situ) PMID:34321999
- A2m: (TS28, RNA in situ) PMID:16602821
- Pcsk1n: (TS22, RNA in situ) PMID:14681479
- Dll1: (TS28, RNA in situ) PMID:16602821
- Lingo1: (TS28, RNA in situ) PMID:16602821
- Ahctf1: (TS28, RNA in situ) PMID:16602821
- Omp: (TS28, RNA in situ) PMID:16602821
- Asic1: (TS28, RNA in situ) PMID:9037075
- Stradb: (TS28, RNA in situ) PMID:16602821
- Kcnk1: (TS22, RNA in situ) PMID:34321999
- Prkd3: (TS26, RNA in situ) PMID:16377259
- Efna3: (TS28, RNA in situ) PMID:16602821
- Nos1: (TS28, RNA in situ) PMID:16602821
- Celsr2: (TS28, knock-in reporter)
- Gm20186: (TS22, RNA in situ) PMID:14681479
- Dusp16: (TS28, RNA in situ) PMID:16602821; (TS22, RNA in situ) PMID:14681479
- Ddx17: (TS28, RNA in situ) PMID:16602821
- Enpp2 (ectonucleotide pyrophosphatase/phosphodiesterase 2): (TS26, RNA in situ) PMID:15378605; (TS23, RNA in situ) PMID:21267068; 9 more
- Sdhc: (TS22, RNA in situ) PMID:14681479
- Efemp2 (epidermal growth factor-containing fibulin-like extracellular matrix protein 2): (TS28, knock-in reporter)
- Tspyl2 (TSPY-like 2): (TS23, immunohistochemistry) PMID:12619135; (TS21, immunohistochemistry) PMID:12619135; 4 more
- Syt10: (TS22, RNA in situ) PMID:14681479
- Mrpl49: (TS28, RNA in situ) PMID:16602821
- Lrig2: (TS28, RNA in situ) PMID:16602821
- Prkaca: (TS22, RNA in situ) PMID:14681479
- Atm: (TS28, RNA in situ) PMID:16602821
- Naga: (TS22, RNA in situ) PMID:14681479
- Degs1: (TS22, RNA in situ) PMID:14681479
- Mga: (TS20, knock-in reporter) PMID:29066359
- Slc25a13: (TS23, RNA in situ) PMID:21267068
- Chd7: (TS20, RNA in situ) PMID:16207732; (TS28, RNA in situ) PMID:16602821
- Tspan7: (TS28, RNA in situ) PMID:16602821
- Cyp1b1: (TS22, RNA in situ) PMID:14681479
- Pomgnt1: (TS22, RNA in situ) PMID:14681479; (TS23, RNA in situ) PMID:21267068
- Septin4: (TS28, RNA in situ) PMID:16602821
- Pitx3: (TS22, RNA in situ) PMID:14681479
- Pcdh9: (TS22, RNA in situ) PMID:14681479; (TS23, immunohistochemistry) PMID:40650197
- Atf7: (TS28, RNA in situ) PMID:16602821
- Dlx2: (TS22, RNA in situ) PMID:14681479
- Pde2a: (TS22, RNA in situ) PMID:14681479
- Ndufb10 (NADH:ubiquinone oxidoreductase subunit B10): (TS22, RNA in situ) PMID:14681479
- F2rl1: (TS28, RNA in situ) PMID:16602821
- Pcdha: (TS22, RNA in situ) PMID:14681479
- Maob: (TS28, RNA in situ) PMID:16602821
- Pafah1b2: (TS22, RNA in situ) PMID:14681479
- Srsf11 (serine and arginine-rich splicing factor 11): (TS27, RNA in situ) PMID:14651920
- Zic4: (TS20, RNA in situ) PMID:31351040; (TS20, RNA in situ) PMID:15895369
- Ccl17: (TS28, RNA in situ) PMID:16602821
- Lrp10: (TS28, RNA in situ) PMID:16602821; (TS28, RNA in situ) PMID:11123907
- Sod2: (TS24, RNA in situ) PMID:21710439; (TS25, RNA in situ) PMID:21710439; 10 more
- Tbx3: (TS28, RNA in situ) PMID:16602821
- Adcy6: (TS22, RNA in situ) PMID:14681479; (TS28, RNA in situ) PMID:16602821
- Aprt: (TS22, RNA in situ) PMID:14681479
- Atp6v1g1 (ATPase, H+ transporting, lysosomal V1 subunit G1): (TS22, RNA in situ) PMID:14681479
- Lamp2: (TS28, RNA in situ) PMID:16602821; (TS22, RNA in situ) PMID:34321999
- Ccl5: (TS28, RNA in situ) PMID:16602821
- Emx2: (TS28, RNA in situ) PMID:16602821
- Ccn5: (TS24, immunohistochemistry) PMID:18481203; (TS22, immunohistochemistry) PMID:18481203
- Kiz: (TS28, RNA in situ) PMID:16602821
- Aplp1: (TS28, RNA in situ) PMID:16602821
- Macroh2a1: (TS28, RNA in situ) PMID:16602821; (TS22, RNA in situ) PMID:14681479
- Bmyc: (TS28, RNA in situ) PMID:16602821
- Cox4i1: (TS22, RNA in situ) PMID:14681479
- Dlx5: (TS22, RNA in situ) PMID:14681479; (TS28, RNA in situ) PMID:16602821
- Extl3: (TS28, RNA in situ) PMID:15246697; (TS22, RNA in situ) PMID:14681479
- Acp2: (TS28, RNA in situ) PMID:16602821; (TS28, RNA in situ) PMID:1506664
- Man2b1: (TS22, RNA in situ) PMID:14681479
- Snhg1: (TS28, RNA in situ) PMID:16602821
- Ackr2: (TS28, RNA in situ) PMID:16602821
- Ogn: (TS23, RNA in situ) PMID:21267068; (TS22, RNA in situ) PMID:34321999
- Fzd10 (frizzled class receptor 10): (TS28, knock-in reporter)
- Ppfibp2: (TS23, RNA in situ) PMID:21267068
- Caprin1: (TS28, RNA in situ) PMID:16602821
- Ctnnb1: (TS22, RNA in situ) PMID:14681479
- Pknox1: (TS22, RNA in situ) PMID:12466854
- Trib3: (TS28, RNA in situ) PMID:16602821
- Chst15: (TS22, RNA in situ) PMID:14681479
- Atrx: (TS25, RNA in situ) PMID:7874112; (TS21, RNA in situ) PMID:7874112
- Fabp4 (fatty acid binding protein 4, adipocyte): (TS28, RNA in situ) PMID:16602821
- Stim1: (TS23, RNA in situ) PMID:21267068
- Uncx: (TS28, RNA in situ) PMID:16602821; (TS22, RNA in situ) PMID:14681479
- Sort1: (TS28, RNA in situ) PMID:16602821
- Dgkz: (TS22, RNA in situ) PMID:14681479
- Frem2: (TS21, immunohistochemistry) PMID:17251066
- Zeb2: (TS22, RNA in situ) PMID:14681479; (TS22, RNA in situ) PMID:16957952
- Flot1: (TS22, RNA in situ) PMID:14681479
- Slc6a9: (TS28, RNA in situ) PMID:16602821
- Mapk1: (TS22, RNA in situ) PMID:14681479
- Tctn2: (TS23, RNA in situ) PMID:21267068; (TS28, RNA in situ) PMID:16602821
- Mylip: (TS22, RNA in situ) PMID:14681479
- Tmem109: (TS28, RNA in situ) PMID:16602821
- Grid1: (TS28, RNA in situ) PMID:16602821
- Ern2: (TS28, RNA in situ) PMID:16602821
- Chrm1: (TS28, RNA in situ) PMID:16602821
- Ngfr: (TS22, RNA in situ) PMID:14681479; (TS28, RNA in situ) PMID:16602821
- Ephb2: (TS28, RNA in situ) PMID:16602821
- Podxl: (TS22, RNA in situ) PMID:14681479
- Mdh2: (TS22, RNA in situ) PMID:14681479
- Mycbpap: (TS23, RNA in situ) PMID:21267068
- Odc1: (TS28, RNA in situ) PMID:16602821; (TS22, RNA in situ) PMID:14681479
- Pemt: (TS28, RNA in situ) PMID:16602821
- Trib2: (TS28, RNA in situ) PMID:16602821
- Isca1: (TS23, RNA in situ) PMID:21267068
- Gabrr3: (TS28, RNA in situ) PMID:16602821
- Agtpbp1: (TS28, RNA in situ) PMID:16602821
- Cep83 (centrosomal protein 83): (TS22, RNA in situ) PMID:34321999
- Nsg1: (TS28, RNA in situ) PMID:16602821
- Clybl: (TS22, RNA in situ) PMID:14681479; (TS22, RNA in situ) PMID:34321999
- Cnot6: (TS22, RNA in situ) PMID:14681479
- Dhx57: (TS28, RNA in situ) PMID:16602821
- Nme7: (TS22, RNA in situ) PMID:14681479
- Six3: (TS28, RNA in situ) PMID:16602821
- Chn1: (TS28, RNA in situ) PMID:16602821
- Atp1a2: (TS28, RNA in situ) PMID:16602821; (TS26, RNA in situ) PMID:12458206
- Tpbg: (TS28, immunohistochemistry) PMID:15977177; (TS27, immunohistochemistry) PMID:15977177; 1 more
- Ttc28: (TS28, RNA in situ) PMID:16602821
- Atp2b2: (TS22, RNA in situ) PMID:14681479
- Mast2 (microtubule associated serine/threonine kinase 2): (TS28, RNA in situ) PMID:16602821
- Cdk4: (TS22, RNA in situ) PMID:14681479; (TS28, RNA in situ) PMID:16602821
- Bmp6 (bone morphogenetic protein 6): (TS28, RNA in situ) PMID:16602821; (TS28, immunohistochemistry) PMID:8421061; 1 more
- Ehf: (TS28, RNA in situ) PMID:16602821
- Prmt2: (TS22, RNA in situ) PMID:14681479
- Itgb1: (TS28, RNA in situ) PMID:16602821
- Eif3h: (TS28, RNA in situ) PMID:16602821
- Smoc2: (TS24, immunohistochemistry) PMID:18757743
- Rdh13: (TS22, RNA in situ) PMID:14681479
- Ugt1a6a: (TS23, RNA in situ) PMID:21267068; (TS22, RNA in situ) PMID:14681479; 1 more
- Perp: (TS23, RNA in situ) PMID:21267068
- Ndufs3 (NADH:ubiquinone oxidoreductase core subunit S3): (TS22, RNA in situ) PMID:14681479
- Acot2 (acyl-CoA thioesterase 2): (TS22, RNA in situ) PMID:14681479
- Foxo4: (TS28, RNA in situ) PMID:16602821
- Pisd: (TS28, RNA in situ) PMID:16602821; (TS22, RNA in situ) PMID:14681479
- Cryge: (TS28, RNA in situ) PMID:16602821
- Gp1bb: (TS28, RNA in situ) PMID:16602821
- Baz1b: (TS28, RNA in situ) PMID:16602821
- Rbp1: (TS27, RNA in situ) PMID:14651920; (TS28, RNA in situ) PMID:16602821
- Elf3: (TS28, RNA in situ) PMID:16602821
- Foxl1: (TS22, RNA in situ) PMID:14681479
- G3bp1: (TS22, RNA in situ) PMID:14681479
- Adcy5: (TS22, RNA in situ) PMID:14681479
- Ncam1: (TS28, RNA in situ) PMID:16602821
- Prkar1b: (TS22, RNA in situ) PMID:14681479; (TS28, RNA in situ) PMID:16602821
- Csl: (TS22, RNA in situ) PMID:14681479
- Nr4a2: (TS20, RNA in situ) PMID:22923088; (TS28, RNA in situ) PMID:16602821
- Dclk2: (TS22, RNA in situ) PMID:14681479
- Erdr1y: (TS28, RNA in situ) PMID:16602821
- Gna12: (TS28, RNA in situ) PMID:16602821
- Sema4d: (TS28, RNA in situ) PMID:16602821
- Entpd3: (TS22, RNA in situ) PMID:14681479
- Pou3f4: (TS28, RNA in situ) PMID:16602821
- Chrnb3: (TS28, RNA in situ) PMID:16602821
- Shh: (TS22, RNA in situ) PMID:14681479; (TS20, RNA in situ) PMID:7589793; 1 more
- Trim28: (TS28, RNA in situ) PMID:16602821
- Sufu: (TS28, RNA in situ) PMID:16602821
- Gucy1a1: (TS22, RNA in situ) PMID:14681479
- Map2: (TS28, RNA in situ) PMID:16602821
- Fabp3: (TS22, RNA in situ) PMID:14681479; (TS28, immunohistochemistry) PMID:7956838
- Ugt1a2: (TS22, RNA in situ) PMID:14681479
- Calcoco1: (TS22, RNA in situ) PMID:34321999
- Sord: (TS22, RNA in situ) PMID:14681479
- Manba: (TS22, RNA in situ) PMID:14681479
- G2e3: (TS20, knock-in reporter) PMID:18511420
- Acsl1: (TS22, RNA in situ) PMID:14681479
- Edf1: (TS28, RNA in situ) PMID:16602821
- Son: (TS22, RNA in situ) PMID:12466854; (TS22, RNA in situ) PMID:14681479
- Fktn: (TS28, RNA in situ) PMID:16602821
- Pacsin1: (TS28, RNA in situ) PMID:16602821
- Nfs1: (TS28, RNA in situ) PMID:16602821
- Lmo2: (TS22, RNA in situ) PMID:14681479
- Slco5a1: (TS23, RNA in situ) PMID:21267068
- Il1rap: (TS22, RNA in situ) PMID:34321999
- Nhs: (TS26, immunohistochemistry) PMID:19447104
- Arpc1b: (TS28, RNA in situ) PMID:16602821
- Idh3g: (TS22, RNA in situ) PMID:14681479
- Kit: (TS21, RNA in situ) PMID:1811937; (TS22, RNA in situ) PMID:14681479; 1 more
- Glb1: (TS22, RNA in situ) PMID:14681479; (TS22, RNA in situ) PMID:34321999
- Zic1: (TS20, RNA in situ) PMID:31351040; (TS28, RNA in situ) PMID:16602821
- Twist1: (TS28, RNA in situ) PMID:16602821
- Ndufv3: (TS22, RNA in situ) PMID:12466854; (TS22, RNA in situ) PMID:14681479
- Clu: (TS28, RNA in situ) PMID:16602821; (TS26, RNA in situ) PMID:8354695; 6 more
- Fech: (TS22, RNA in situ) PMID:14681479
- Apba2: (TS22, RNA in situ) PMID:14681479
- Timp3: (TS22, RNA in situ) PMID:34321999
- Tfpi (tissue factor pathway inhibitor): (TS28, RNA in situ) PMID:16602821
- Sox11: (TS28, RNA in situ) PMID:16602821
- Atp6v0a1: (TS22, RNA in situ) PMID:14681479
- Ctsa: (TS22, RNA in situ) PMID:14681479
- Mm2pr: (TS28, RNA in situ) PMID:16602821
- Slco1a5 (solute carrier organic anion transporter family, member 1a5): (TS22, RNA in situ) PMID:14681479; (TS23, RNA in situ) PMID:21267068
- Chd2 (chromodomain helicase DNA binding protein 2): (TS22, RNA in situ) PMID:14681479
- Grb14: (TS22, immunohistochemistry) PMID:39343875
- Cntn1: (TS22, RNA in situ) PMID:14681479; (TS22, RNA in situ) PMID:34321999; 1 more
- Casp8: (TS28, RNA in situ) PMID:16602821
- Kif11: (TS22, RNA in situ) PMID:14681479
- Csnk1d: (TS28, RNA in situ) PMID:16602821
- Galnt3: (TS22, RNA in situ) PMID:14681479
- Slc4a2: (TS28, RNA in situ) PMID:21267068; (TS23, RNA in situ) PMID:21267068
- Serpinf1 (serine (or cysteine) peptidase inhibitor, clade F, member 1): (TS28, RNA in situ) PMID:16602821; (TS22, RNA in situ) PMID:14681479
- Gfpt1 (glutamine fructose-6-phosphate transaminase 1): (TS22, RNA in situ) PMID:14681479
- Cdr2 (cerebellar degeneration-related 2): (TS28, RNA in situ) PMID:16602821
- Sdccag8: (TS25, knock-in reporter) PMID:25088364
- Tenm1: (TS22, RNA in situ) PMID:14681479
- Pdzk1ip1: (TS28, RNA in situ) PMID:16602821
- Rufy3 (RUN and FYVE domain containing 3): (TS28, RNA in situ) PMID:16602821
- Aco2: (TS28, RNA in situ) PMID:16602821; (TS22, RNA in situ) PMID:14681479
- Malat1: (TS28, RNA in situ) PMID:16602821
- Adm: (TS20, immunohistochemistry) PMID:9724050; (TS22, RNA in situ) PMID:9724050; 4 more
- Nkx3-2: (TS22, RNA in situ) PMID:14681479; (TS28, RNA in situ) PMID:16602821
- Entpd4: (TS28, RNA in situ) PMID:16602821
- Wars1: (TS28, RNA in situ) PMID:16602821
- Cdkn2b (cyclin dependent kinase inhibitor 2B): (TS28, RNA in situ) PMID:16602821
- Bmx: (TS28, RNA in situ) PMID:16602821
- Bpifa2: (TS28, RNA in situ) PMID:16602821
- Cdh11: (TS22, RNA in situ) PMID:14681479; (TS28, RNA in situ) PMID:16602821
- Zic3: (TS20, RNA in situ) PMID:31351040
- Agpat3: (TS22, RNA in situ) PMID:14681479
- Lhx1: (TS28, RNA in situ) PMID:16602821
- Acss3 (acyl-CoA synthetase short-chain family member 3): (TS22, RNA in situ) PMID:14681479
- Fras1: (TS22, RNA in situ) PMID:34321999; (TS28, RNA in situ) PMID:32333816; 1 more
- Lats2 (large tumor suppressor 2): (TS28, knock-in reporter)
- Lgi1: (TS22, RNA in situ) PMID:34321999
- Flt4: (TS28, RNA in situ) PMID:16602821
- Ccnl2: (TS22, RNA in situ) PMID:14681479
- Ldhb: (TS22, RNA in situ) PMID:14681479
- Ccdc187: (TS23, RNA in situ) PMID:21267068
- Slc12a5: (TS28, RNA in situ) PMID:16602821
- Chrd: (TS28, RNA in situ) PMID:16602821; (TS22, RNA in situ) PMID:14681479
- Sox9: (TS22, RNA in situ) PMID:14681479; (TS28, RNA in situ) PMID:16602821
- Tm4sf20: (TS28, RNA in situ) PMID:16602821
- Fgf2: (TS22, RNA in situ) PMID:14681479; (TS24, immunohistochemistry) PMID:11819092
- Dpf2: (TS22, RNA in situ) PMID:14681479; (TS28, RNA in situ) PMID:16602821
- Adar: (TS28, RNA in situ) PMID:16602821; (TS22, RNA in situ) PMID:14681479
- Epha1: (TS28, RNA in situ) PMID:16602821
- Elf1: (TS22, RNA in situ) PMID:14681479
- Rpn1: (TS22, RNA in situ) PMID:14681479
- Nptx1: (TS28, RNA in situ) PMID:16602821
- Celsr3: (TS28, RNA in situ) PMID:16602821
- Eif2b5: (TS28, RNA in situ) PMID:16602821
- Ptprs: (TS28, RNA in situ) PMID:16602821
- Hkdc1: (TS23, RNA in situ) PMID:21267068; (TS22, RNA in situ) PMID:14681479
- Adcy8: (TS22, RNA in situ) PMID:14681479; (TS22, RNA in situ) PMID:17953485
- Efna4: (TS28, RNA in situ) PMID:16602821
- Pip5k1a: (TS22, RNA in situ) PMID:14681479
- Acad8: (TS22, RNA in situ) PMID:14681479
- Nrtn: (TS28, RNA in situ) PMID:16602821; (TS22, RNA in situ) PMID:14681479
- Gtpbp2: (TS28, RNA in situ) PMID:16602821
- Limch1: (TS28, RNA in situ) PMID:16602821
- Camk2d (calcium/calmodulin-dependent protein kinase II, delta): (TS28, RNA in situ) PMID:16602821
- Maoa: (TS28, RNA in situ) PMID:16602821
- Pdha2: (TS22, RNA in situ) PMID:14681479
- Sox5: (TS22, RNA in situ) PMID:14681479
- Casr: (TS28, RNA in situ) PMID:16602821
- Dppa1: (TS28, RNA in situ) PMID:16602821
- Cdc73: (TS28, RNA in situ) PMID:16602821
- Pdyn: (TS28, RNA in situ) PMID:16602821
- Cnih3: (TS22, RNA in situ) PMID:14681479
- Gphn: (TS28, RNA in situ) PMID:16602821
- Plxnb2: (TS22, RNA in situ) PMID:15661641; (TS22, RNA in situ) PMID:14681479
- Kpna2: (TS22, RNA in situ) PMID:14681479
- Fam193b: (TS28, RNA in situ) PMID:16602821
- Mbd2: (TS28, RNA in situ) PMID:16602821
- Tecr: (TS22, RNA in situ) PMID:14681479
- Nedd8: (TS28, RNA in situ) PMID:16602821
- Gsk3b (glycogen synthase kinase 3 beta): (TS28, RNA in situ) PMID:16602821; (TS28, knock-in reporter)
- Nckipsd: (TS28, RNA in situ) PMID:16602821
- Bmp3: (TS28, RNA in situ) PMID:16602821
- Fkbp7: (TS28, RNA in situ) PMID:16602821
- Bdnf: (TS28, RNA in situ) PMID:16602821; (TS22, RNA in situ) PMID:14681479; 1 more
- Arpp21: (TS28, RNA in situ) PMID:16602821
- Gsk3a: (TS28, RNA in situ) PMID:16602821
- Abcg4: (TS22, RNA in situ) PMID:14681479
- Chrm3: (TS22, RNA in situ) PMID:14681479; (TS28, RNA in situ) PMID:16602821
- Angptl2: (TS22, RNA in situ) PMID:34321999
- Slc17a5: (TS28, immunohistochemistry) PMID:16023578
- Gpx3: (TS23, RNA in situ) PMID:21948268; (TS22, immunohistochemistry) PMID:21948268; 11 more
- Gja4: (TS28, RNA in situ) PMID:16602821
- Pmel: (TS22, RNA in situ) PMID:14681479
- Vat1l: (TS28, RNA in situ) PMID:16602821; (TS23, RNA in situ) PMID:21267068
- Il6st: (TS22, immunohistochemistry) PMID:17179859
- Atp5pf: (TS22, RNA in situ) PMID:14681479
- Rab5b: (TS28, RNA in situ) PMID:16602821
- Cdon: (TS28, RNA in situ) PMID:16602821
- Lgals3: (TS21, immunohistochemistry) PMID:12649736
- Traf4: (TS22, RNA in situ) PMID:14681479
- Laptm4b: (TS22, RNA in situ) PMID:34321999
- Lrrk2: (TS20, RNA in situ) PMID:23675505; (TS22, RNA in situ) PMID:23675505; 3 more
- Gata3: (TS22, RNA in situ) PMID:14681479
- Cnmd: (TS28, RNA in situ) PMID:16602821
- AB041806: (TS28, RNA in situ) PMID:16602821
- Foxd3: (TS28, RNA in situ) PMID:16602821
- Baz2a: (TS28, RNA in situ) PMID:16602821
- Vcan: (TS28, RNA in situ) PMID:16602821; (TS21, immunohistochemistry) PMID:26385570
- Pgam2: (TS22, RNA in situ) PMID:14681479
- Krtap3-3: (TS28, RNA in situ) PMID:16602821
- Mat2b: (TS22, RNA in situ) PMID:14681479
- F2r: (TS28, RNA in situ) PMID:16602821
- Ndufs1 (NADH:ubiquinone oxidoreductase core subunit S1): (TS22, RNA in situ) PMID:14681479
- Skil: (TS28, RNA in situ) PMID:16602821
- Atp1b3 (ATPase, Na+/K+ transporting, beta 3 polypeptide): (TS28, RNA in situ) PMID:16602821
- Lmbr1l (limb region 1 like): (TS28, knock-in reporter)
- Bmp7 (bone morphogenetic protein 7): (TS22, RNA in situ) PMID:34321999; (TS22, RNA in situ) PMID:28238550; 6 more
- AI606473: (TS22, RNA in situ) PMID:14681479
- Sfswap: (TS28, RNA in situ) PMID:16602821
- Ly6k: (TS28, RNA in situ) PMID:16602821
- Trpv3: (TS28, RNA in situ) PMID:16602821
- Hs6st1: (TS22, RNA in situ) PMID:14681479
- Dlk2: (TS24, RNA in situ) PMID:30888503
- Cdk5rap2: (TS28, RNA in situ) PMID:16602821
- Btbd17: (TS28, RNA in situ) PMID:16602821
- Lta4h: (TS22, RNA in situ) PMID:14681479
- Lrig3: (TS28, RNA in situ) PMID:16602821
- Cops2: (TS22, RNA in situ) PMID:14681479
- Pcp2: (TS28, RNA in situ) PMID:16602821
- Serpinh1: (TS28, RNA in situ) PMID:16602821
- Sema3b: (TS23, RNA in situ) PMID:8812066; (TS28, RNA in situ) PMID:16602821
- Baalc: (TS28, RNA in situ) PMID:16602821; (TS21, immunohistochemistry) PMID:15749074
- Dhx58: (TS28, RNA in situ) PMID:16602821
- Kmt5b: (TS28, RNA in situ) PMID:36897941
- Pnkd: (TS28, RNA in situ) PMID:16602821
- Gpr183: (TS28, RNA in situ) PMID:16602821
- Rhoj: (TS28, RNA in situ) PMID:16602821
- Txnip: (TS22, RNA in situ) PMID:14681479
- Nrep: (TS28, RNA in situ) PMID:16602821
- Mobp: (TS28, RNA in situ) PMID:16602821
- Pfkp: (TS22, RNA in situ) PMID:14681479
- Esrra: (TS28, knock-in reporter); (TS23, RNA in situ) PMID:9256346; 1 more
- Trpv1: (TS28, RNA in situ) PMID:16602821
- Fli1: (TS22, RNA in situ) PMID:12466854
- Ppp1cc: (TS28, RNA in situ) PMID:16602821
- Tpm1: (TS22, RNA in situ) PMID:34321999
- Shroom1: (TS22, RNA in situ) PMID:14681479
- Dmbt1: (TS28, RNA in situ) PMID:16602821
- Kctd18: (TS28, RNA in situ) PMID:16602821
- Scara5: (TS28, immunohistochemistry) PMID:23499552
- Erg: (TS22, RNA in situ) PMID:14681479
- Slc10a3: (TS23, RNA in situ) PMID:21267068
- Dgkg: (TS28, RNA in situ) PMID:16602821; (TS22, RNA in situ) PMID:14681479
- Adrb2: (TS28, RNA in situ) PMID:16602821
- Psma6: (TS28, RNA in situ) PMID:16602821
- Ahcyl2: (TS22, RNA in situ) PMID:14681479; (TS22, RNA in situ) PMID:34321999
- Ahcyl1: (TS22, RNA in situ) PMID:14681479
- Sod1: (TS26, immunohistochemistry) PMID:18716442; (TS22, RNA in situ) PMID:14681479; 7 more
- Abca4: (TS22, RNA in situ) PMID:14681479
- Aff3: (TS28, RNA in situ) PMID:16602821
- Setd5: (TS22, RNA in situ) PMID:14681479
